Organism: Homo sapiens
Source: miEAA, GO Annotations indirect mature

microRNAs (254):
hsa-miR-197-3p, hsa-miR-19b-3p, hsa-miR-107, hsa-miR-548b-5p, hsa-miR-877-3p, hsa-miR-548ab, hsa-let-7f-5p, hsa-miR-30a-5p, hsa-miR-484, hsa-miR-6733-5p, hsa-miR-513c-3p, hsa-miR-548am-3p, hsa-miR-146b-5p, hsa-miR-149-5p, hsa-miR-548ad-5p, hsa-miR-2467-3p, hsa-miR-19a-3p, hsa-miR-32-5p, hsa-miR-148b-3p, hsa-miR-6070, hsa-miR-548ap-5p, hsa-miR-29a-3p, hsa-miR-320a-3p, hsa-miR-1304-3p, hsa-miR-4470,
hsa-miR-320c, hsa-miR-4692, hsa-miR-3606-3p, hsa-miR-222-3p, hsa-miR-652-3p, hsa-miR-374a-5p, hsa-miR-4514, hsa-miR-548d-5p, hsa-miR-548ae-5p, hsa-miR-6511b-3p, hsa-miR-205-5p, hsa-miR-4756-3p, hsa-miR-6875-3p, hsa-miR-4747-3p, hsa-miR-4772-3p, hsa-miR-548x-3p, hsa-miR-432-5p, hsa-miR-421, hsa-miR-4684-5p, hsa-miR-5590-3p, hsa-miR-583, hsa-miR-4659a-3p, hsa-miR-483-3p, hsa-miR-320b, hsa-miR-548j-5p,
hsa-miR-548as-5p, hsa-miR-548ae-3p, hsa-miR-548p, hsa-miR-4690-5p, hsa-miR-1251-5p, hsa-miR-194-5p, hsa-miR-548w, hsa-miR-186-5p, hsa-miR-324-5p, hsa-miR-6507-5p, hsa-miR-1277-5p, hsa-miR-125a-5p, hsa-miR-548h-5p, hsa-miR-5692b, hsa-miR-548d-3p, hsa-miR-6510-5p, hsa-miR-6880-5p, hsa-miR-1827, hsa-miR-7847-3p, hsa-miR-1281, hsa-miR-1226-5p, hsa-miR-423-3p, hsa-miR-6808-5p, hsa-miR-559, hsa-miR-195-5p,
hsa-let-7d-5p, hsa-miR-6838-5p, hsa-miR-2682-5p, hsa-miR-4279, hsa-miR-548bb-3p, hsa-miR-4721, hsa-miR-548aj-3p, hsa-miR-365b-5p, hsa-miR-15b-5p, hsa-miR-25-3p, hsa-miR-3689d, hsa-miR-3616-3p, hsa-miR-16-5p, hsa-miR-193b-3p, hsa-miR-548ar-5p, hsa-miR-330-3p, hsa-miR-769-3p, hsa-miR-548a-5p, hsa-miR-6134, hsa-miR-93-5p, hsa-miR-3153, hsa-miR-503-5p, hsa-miR-892b, hsa-miR-30d-5p, hsa-miR-449c-5p,
hsa-miR-615-3p, hsa-miR-5580-3p, hsa-miR-20b-5p, hsa-miR-92b-3p, hsa-miR-548j-3p, hsa-miR-1247-3p, hsa-miR-877-5p, hsa-miR-17-5p, hsa-miR-6890-3p, hsa-let-7e-5p, hsa-miR-365a-5p, hsa-miR-548z, hsa-miR-6893-5p, hsa-miR-6851-5p, hsa-miR-8075, hsa-miR-942-5p, hsa-miR-3158-3p, hsa-miR-548h-3p, hsa-miR-18a-5p, hsa-miR-4659b-3p, hsa-miR-3924, hsa-miR-548ak, hsa-miR-4777-3p, hsa-miR-519d-3p, hsa-miR-760,
hsa-miR-218-5p, hsa-miR-548c-5p, hsa-miR-548o-5p, hsa-miR-18a-3p, hsa-miR-3936, hsa-miR-1295b-3p, hsa-miR-4524b-3p, hsa-miR-5193, hsa-miR-212-3p, hsa-miR-8485, hsa-miR-548i, hsa-miR-4779, hsa-miR-548ay-5p, hsa-miR-186-3p, hsa-miR-5092, hsa-miR-138-5p, hsa-miR-5004-3p, hsa-miR-5680, hsa-miR-548bb-5p, hsa-miR-15a-5p, hsa-miR-326, hsa-miR-548aq-3p, hsa-miR-3919, hsa-miR-374b-5p, hsa-miR-93-3p,
hsa-miR-4485-5p, hsa-miR-7843-5p, hsa-miR-548ah-3p, hsa-miR-338-5p, hsa-miR-627-3p, hsa-let-7a-5p, hsa-miR-185-5p, hsa-miR-328-3p, hsa-let-7g-5p, hsa-miR-26a-5p, hsa-miR-151a-5p, hsa-miR-5689, hsa-miR-142-5p, hsa-miR-219a-2-3p, hsa-miR-5011-5p, hsa-miR-1324, hsa-miR-606, hsa-miR-4717-5p, hsa-miR-24-3p, hsa-miR-100-3p, hsa-miR-9-5p, hsa-miR-10a-5p, hsa-miR-4649-3p, hsa-miR-1305, hsa-miR-3192-5p,
hsa-miR-497-5p, hsa-miR-1910-3p, hsa-miR-548y, hsa-miR-550b-3p, hsa-miR-31-5p, hsa-miR-6086, hsa-miR-3199, hsa-miR-6511a-5p, hsa-miR-1-3p, hsa-let-7c-5p, hsa-miR-8052, hsa-miR-1307-3p, hsa-miR-4311, hsa-miR-106b-5p, hsa-miR-1276, hsa-miR-410-3p, hsa-miR-369-3p, hsa-miR-3973, hsa-miR-6735-5p, hsa-miR-125b-5p, hsa-miR-92a-3p, hsa-miR-424-5p, hsa-miR-6783-5p, hsa-miR-6791-3p, hsa-miR-6734-5p,
hsa-miR-4266, hsa-miR-325, hsa-miR-34a-5p, hsa-miR-3678-3p, hsa-miR-4695-5p, hsa-miR-6799-5p, hsa-miR-744-5p, hsa-let-7b-5p, hsa-miR-548e-5p, hsa-miR-6789-3p, hsa-miR-30c-5p, hsa-miR-190a-3p, hsa-let-7i-5p, hsa-miR-625-3p, hsa-miR-340-5p, hsa-miR-4422, hsa-miR-4635, hsa-miR-628-3p, hsa-miR-6511a-3p, hsa-miR-548au-5p, hsa-miR-103a-3p, hsa-miR-23a-3p, hsa-miR-6741-3p, hsa-miR-6165, hsa-miR-4638-5p,
hsa-miR-20a-5p, hsa-miR-3166, hsa-miR-548am-5p, hsa-miR-203a-3p, hsa-miR-548aq-5p, hsa-miR-99a-5p, hsa-miR-377-5p, hsa-miR-4477a, hsa-miR-34b-5p, hsa-miR-4632-5p, hsa-miR-6879-5p, hsa-miR-6739-5p, hsa-miR-335-5p, hsa-miR-513a-3p, hsa-miR-940, hsa-miR-423-5p, hsa-miR-378a-3p, hsa-miR-106a-5p, hsa-miR-4284, hsa-miR-6829-3p, hsa-miR-98-5p, hsa-miR-5692c, hsa-miR-6878-3p, hsa-miR-6834-5p, hsa-miR-4436b-3p,
hsa-miR-130b-3p, hsa-miR-455-3p, hsa-miR-548ac, hsa-miR-517-5p

microRNA set: nuclear-transcribed mRNA catabolic process (GO:0000956)
